# olfactory receptor activity

Organism: Xenopus laevis
Source: Gene Ontology annotations
Aspect: molecular function
Evidence codes: IEA electronic annotation

Combining with an odorant and transmitting the signal from one side of the membrane to the other to initiate a change in cell activity in response to detection of smell.

Genes annotated directly: enables, IEA (14):
or56a1.L, or51ao2.L, XB5946328.L, XB5876791.S, or6s1.S, or5f1l2.2.L, or11l1.L, or30a1f.L, or1s1.L, XB5765047.L, or51ao2.S, or51g2.L, or11l1.18.L, or52l1.L

Identifier: GO:0004984
Synonyms: odorant receptor activity
Parent terms: is a transmembrane signaling receptor activity
